# ZNF256

Organism: Homo sapiens
Source: miEAA, NPInter mature

microRNAs (6):
hsa-miR-181a-3p, hsa-miR-181b-5p, hsa-miR-181c-3p, hsa-miR-181d-5p, hsa-miR-4262, hsa-miR-744-3p
